miR-22-3p (seed AGCUGCC)
Homo sapiens, TargetScanHuman 8.0

Members: hsa-miR-22-3p AAGCUGCCAGUUGAAGAACUGU

Method: default predictions from seed matches in 3' UTRs; a lower score predicts stronger repression

Cumulative weighted context++ score -0.4 or lower (150):
- IL13RA1 (interleukin 13 receptor subunit alpha 1)
- BRWD3 (bromodomain and WD repeat domain containing 3)
- ENO1 (enolase 1)
- IL17RD (interleukin 17 receptor D)
- KLF6 (KLF transcription factor 6)
- HOMER1 (homer scaffold protein 1)
- PHF8 (PHD finger protein 8)
- GATM (glycine amidinotransferase)
- ADAT2 (adenosine deaminase tRNA specific 2)
- AK2 (adenylate kinase 2)
- MOCS1 (molybdenum cofactor synthesis 1)
- PPM1K (protein phosphatase, Mg2+/Mn2+ dependent 1K)
- ZDHHC16 (zDHHC palmitoyltransferase 16)
- CSF1R (colony stimulating factor 1 receptor)
- PDIK1L (PDLIM1 interacting kinase 1 like)
- NCOA1 (nuclear receptor coactivator 1)
- LIN7C (lin-7 cell polarity scaffold C)
- TACR3 (tachykinin receptor 3)
- C17orf58 (chromosome 17 open reading frame 58)
- RFXANK (regulatory factor X associated ankyrin containing protein)
- LRCH1 (leucine rich repeats and calponin homology domain containing 1)
- GRM5 (glutamate metabotropic receptor 5)
- WDR82 (WD repeat domain 82)
- KIRREL3 (kirre like nephrin family adhesion molecule 3)
- INO80E (INO80 complex subunit E)
- CDX2 (caudal type homeobox 2)
- RPL14 (ribosomal protein L14)
- ODF1 (outer dense fiber of sperm tails 1)
- SNAI1 (snail family transcriptional repressor 1)
- IRF5 (interferon regulatory factor 5)
- SLC35E4 (solute carrier family 35 member E4)
- WRNIP1 (WRN helicase interacting protein 1)
- NUS1 (NUS1 dehydrodolichyl diphosphate synthase subunit)
- SCYL3 (SCY1 like pseudokinase 3)
- CCN1 (cellular communication network factor 1)
- H3-3B (H3.3 histone B)
- DDIT4 (DNA damage inducible transcript 4)
- SLC16A14 (solute carrier family 16 member 14)
- SEPHS1 (selenophosphate synthetase 1)
- TRIB2 (tribbles pseudokinase 2)
- AC007375.1
- KCNK12 (potassium two pore domain channel subfamily K member 12)
- PROX1 (prospero homeobox 1)
- MPZL3 (myelin protein zero like 3)
- EPB41L2 (erythrocyte membrane protein band 4.1 like 2)
- BATF3 (basic leucine zipper ATF-like transcription factor 3)
- IKZF4 (IKAROS family zinc finger 4)
- CYTH3 (cytohesin 3)
- CATSPERG (catsper channel auxiliary subunit gamma)
- SACK1F (scaffolding CK1 anchoring protein F)
- FBXO46 (F-box protein 46)
- EIF4EBP3 (eukaryotic translation initiation factor 4E binding protein 3)
- LAS1L (LAS1 like ribosome biogenesis factor)
- RMDN3 (regulator of microtubule dynamics 3)
- ESR1 (estrogen receptor 1)
- TRUB1 (TruB pseudouridine synthase family member 1)
- NYAP2 (neuronal tyrosine-phosphorylated phosphoinositide-3-kinase adaptor 2)
- DPM2 (dolichyl-phosphate mannosyltransferase subunit 2, regulatory)
- DAW1 (dynein assembly factor with WD repeats 1)
- CLIP2 (CAP-Gly domain containing linker protein 2)
- H3-5 (H3.5 histone)
- SIRT1 (sirtuin 1)
- RSBN1 (round spermatid basic protein 1)
- MSL2 (MSL complex subunit 2)
- RGS2 (regulator of G protein signaling 2)
- MTHFR (methylenetetrahydrofolate reductase)
- ANKHD1-EIF4EBP3 (ANKHD1-EIF4EBP3 readthrough)
- KDM3A (lysine demethylase 3A)
- AKT3 (AKT serine/threonine kinase 3)
- CCNJL (cyclin J like)
- ASB6 (ankyrin repeat and SOCS box containing 6)
- IL31 (interleukin 31)
- ZNF740 (zinc finger protein 740)
- RCOR1 (REST corepressor 1)
- KIAA0040 (KIAA0040)
- HOXA4 (homeobox A4)
- RAPGEFL1 (Rap guanine nucleotide exchange factor like 1)
- COPS7B (COP9 signalosome subunit 7B)
- DNAJC27 (DnaJ heat shock protein family (Hsp40) member C27)
- RIMS4 (regulating synaptic membrane exocytosis 4)
- DEUP1 (deuterosome assembly protein 1)
- EMILIN3 (elastin microfibril interfacer 3)
- PRPF38A (pre-mRNA processing factor 38A)
- ATP8A1 (ATPase phospholipid transporting 8A1)
- CPEB1 (cytoplasmic polyadenylation element binding protein 1)
- PRCD (photoreceptor disc component)
- LRMDA (leucine rich melanocyte differentiation associated)
- CBL (Cbl proto-oncogene)
- NHP2 (NHP2 ribonucleoprotein)
- NUDT4 (nudix hydrolase 4)
- MICOS13 (mitochondrial contact site and cristae organizing system subunit 13)
- MAPK14 (mitogen-activated protein kinase 14)
- CD207 (CD207 molecule)
- FBXL19 (F-box and leucine rich repeat protein 19)
- NAA20 (N-alpha-acetyltransferase 20, NatB catalytic subunit)
- WARS2 (tryptophanyl tRNA synthetase 2, mitochondrial)
- MTMR2 (myotubularin related protein 2)
- CAV3 (caveolin 3)
- BTG1 (BTG anti-proliferation factor 1)
- PLCXD3 (phosphatidylinositol specific phospholipase C X domain containing 3)
- LGALS1 (galectin 1)
- ARPC5 (actin related protein 2/3 complex subunit 5)
- TRPM7 (transient receptor potential cation channel subfamily M member 7)
- ZNF609 (zinc finger protein 609)
- LAMC1 (laminin subunit gamma 1)
- CYRIB (CYFIP related Rac1 interactor B)
- PPP1R15B (protein phosphatase 1 regulatory subunit 15B)
- ARRB1 (arrestin beta 1)
- NTRK2 (neurotrophic receptor tyrosine kinase 2)
- ACER3 (alkaline ceramidase 3)
- OGN (osteoglycin)
- LZIC (leucine zipper and CTNNBIP1 domain containing)
- RIC8B (RIC8 guanine nucleotide exchange factor B)
- PFDN6 (prefoldin subunit 6)
- C5orf24 (chromosome 5 open reading frame 24)
- SYNE1 (spectrin repeat containing nuclear envelope protein 1)
- ERBB3 (erb-b2 receptor tyrosine kinase 3)
- PDSS1 (decaprenyl diphosphate synthase subunit 1)
- ZBTB39 (zinc finger and BTB domain containing 39)
- ELOVL6 (ELOVL fatty acid elongase 6)
- VASP (vasodilator stimulated phosphoprotein)
- CENPV (centromere protein V)
- TTC31 (tetratricopeptide repeat domain 31)
- DPY30 (dpy-30 histone methyltransferase complex regulatory subunit)
- GHRHR (growth hormone releasing hormone receptor)
- NET1 (neuroepithelial cell transforming 1)
- DNAJB5 (DnaJ heat shock protein family (Hsp40) member B5)
- A4GNT (alpha-1,4-N-acetylglucosaminyltransferase)
- LTB4R (leukotriene B4 receptor)
- RBM15 (RNA binding motif protein 15)
- RPS3 (ribosomal protein S3)
- FMNL2 (formin like 2)
- FUT9 (fucosyltransferase 9)
- TMEM229B (transmembrane protein 229B)
- PALM (paralemmin)
- MAX (MYC associated transcriptional regulator X)
- PTEN (phosphatase and tensin homolog)
- FRAT2 (FRAT regulator of Wnt signaling pathway 2)
- ANKRD13A (ankyrin repeat domain 13A)
- MFGE8 (milk fat globule EGF and factor V/VIII domain containing)
- SMLR1 (small leucine rich protein 1)
- YWHAZ (tyrosine 3-monooxygenase/tryptophan 5-monooxygenase activation protein zeta)
- GBA1 (glucosylceramidase beta 1)
- UNK (unk zinc finger)
- STAG2 (STAG2 cohesin complex component)
- LRRC73 (leucine rich repeat containing 73)
- TYRO3 (TYRO3 protein tyrosine kinase)
- FTL (ferritin light chain)
- XXbac-BPG32J3.20
- APBB2 (amyloid beta precursor protein binding family B member 2)

Score from -0.4 to -0.2 (222):
AC006486.1 ACLY ACVR1B ADAM11 AGO1 AL589765.1 AMMECR1L AP1S1 ARHGAP19-SLIT1 ARHGEF12 ARHGEF26 ASCL1 B4GALT5 BAG5 BCL9 BCL9L BIN1 BLOC1S1 BRSK2 CA7 CACNG3 CACUL1 CADM3 CALCR CAMK2G
CAMK2N1 CAMTA2 CAPN1 CARMIL1 CASP10 CAVIN4 CBX6 CCDC149 CCNT2 CDC14A CEBPD CENPB CERK CHD7 CHD9 CIAO2A CIITA CISH CNKSR2 CNTROB CRACDL CSNK1A1 CTIF DGKE DLGAP2
DNAJC16 DNM3 DPF2 DPP10 DPYSL3 DUSP13B EDNRA EIF4EBP2 EMX2 EP300 EPC1 ERI2 ETV1 EXOC5 EZH1 FAM117A FAM53C FAM89B FBRS FBXO41 FBXW7 FNBP4 FSTL1 GABBR2 GALNT3
GJA9 GLDN GLIPR2 GPR107 GPR161 H2AX HERPUD2 HIF1AN HNRNPA3 ICOSLG IFFO2 IPO7 ITGA10 ITGB3BP KAT5 KAT6A KAT6B KAT7 KATNBL1 KCNE5 KCNK10 KDM6B KHNYN LIF LPP
MACROD2 MAGI2 MALL MAP3K12 MAPK1 MAPK10 MAT2A MECOM MECP2 MEGF11 MEIS2 MON2 MTHFD2 MYCBP MYCL NAA10 NBR1 NCBP3 NCMAP NECAP1 NFYA NPAS3 NPNT NXT2 OSM
PALD1 PCGF5 PCNP PDAP1 PDS5A PHF13 PIANP PLAGL2 PLBD2 POGK PPARGC1B PPM1L PRELP PRKAR2A PTGS1 PWWP3B RAB3C RAB5B RAP2B RASL10B RCC2 RGP1 RGS14 RNF150 RNF215
RNF44 RPL36A-HNRNPH2 RPS9 SAMD12 SATB2 SCAMP1 SEC22A SH2D1B SH3PXD2A SLC16A2 SLC24A2 SLC24A4 SLC2A1 SLC39A2 SLC48A1 SLC6A1 SLC6A17 SLC7A2 SLC7A7 SLC9A1 SMAP1 SMG7 SNAP91 SNRK SOCS2
SPOCK1 SRSF10 STK26 STK39 STOX2 STUM STX4 SV2A TAGLN TESK2 TGFBR1 TGM6 THAP1 THSD7A TIAM1 TLK2 TMED4 TMEM164 TMEM33 TMOD3 TMPRSS11A TNFRSF13C TNFRSF1B TNFSF15 TNKS2
TOM1 TP53 TP53INP1 TTC9 TTYH3 TUB UBALD1 UGCG ULK2 UNC79 USP8 VSNL1 WAPL WASF1 WDTC1 WNT10B WWC2 ZCCHC14 ZMYM4 ZNF106 ZNF618 ZNHIT6

Score weaker than -0.2, or not scored (248):
CADM1, HIPK1, PHACTR4, KIAA0319L, F2, CASTOR2, ZNF704, TMEM50B, UBE2O, RASSF9, CDC6, EHD1, DGKI, TCF23, AMOT, MYO9A, ST8SIA4, ETS2, RAPGEF1, HDAC4, ZBTB47, TCF7L2, KCNH1, PTPN9, TBC1D16,
MED28, ZNF652, KHDRBS2, VPS13B, SFMBT2, ONECUT1, NOL4L, PHEX, RBFOX2, NR3C1, FASLG, NRAS, KMT2A, MCAT, CNP, SEC23B, MTDH, ZNRF2, EPOP, SEMA4F, WDFY3, CDK13, HNRNPUL2, SRRD, RPH3AL,
SNX21, MED19, IL6R, IGF2BP1, SKI, ALX1, OLFML2A, CCDC47, MMP24, FZD8, TBC1D12, MMACHC, RGS3, TNRC6B, GPBP1, PPP1R9A, ARHGAP27, SMIM12, OTUD7A, WSCD1, MYO1A, SRCAP, STYX, PRDM16, HCN4,
RSU1, UBD, RUNX1, NFIB, CNOT1, ARMC5, SH3KBP1, ASB14, GATAD2B, FBN2, QTMAN, KCTD10, PLEKHA6, UNC5D, EDC3, TADA2A, FBXL13, PADI2, HNRNPH1, CDH5, DOK7, GMPPB, SLC35F6, MPPED1, SNX18,
TUBB6, DNMT3A, KCNE1, SP1, CLPB, FOXD3, ADNP, CCDC152, EYA3, PRR14L, PIP4K2B, CCDC71L, SLC26A9, ZBTB16, ADAMTS5, PER1, ZFYVE9, TEF, RUBCN, ABCG8, CNOT6L, ORMDL2, NTNG1, USP46, PNISR,
GPAT4, N4BP3, FBXO45, SHISA9, VPS53, POM121C, CTDSPL2, THRA, CD72, ACVRL1, PDZD4, PDE5A, THPO, KB-1507C5.2, CELF1, FEM1B, ANGEL2, KLF7, N4BP2, CABP7, PTPN1, SRL, VEZF1, TRIM67, METTL15,
FBXO34, SORCS1, JADE2, CAMK1G, ZNF827, TP63, CUL3, IP6K1, CFAP36, C1orf21, NFAT5, CLIC4, TET2, ALG9, ANKRD52, MXD1, DUSP16, TBL2, AC012215.1, ITGB8, FTO, SOSTDC1, PAFAH1B2, OLA1, PURB,
MTF2, MR1, NXPH3, NOP9, FMNL3, KATNIP, CGNL1, ACVR2B, DDRGK1, TPM3, HUNK, RHOC, VASH1, FOSL2, UBE2N, SEC14L4, GFRA1, C6orf62, KCNMB4, ZNF706, ZFP91, WNT1, PTGIS, SUSD6, PAIP2B,
PDK3, USP37, MEX3A, PCDH1, LRRN2, CSRNP3, FOXP1, GRM1, ARHGAP9, PER2, LRRC40, HAUS5, SZRD1, SGSM2, MANEAL, ATOH1, CECR2, MMS19, JARID2, GPR37L1, PACRGL, ERBB4, USP47, DBNDD2, ARHGAP26,
PRCP, GARRE1, CREB1, AIFM1, AIDA, ZFP36L2, LSG1, CCM2L, PHC1, MPV17L, MAPK8IP3, TBC1D2, PHF12, ALDH5A1, MIER2, LRRC1, SPTLC2, SLC2A12, GTF2B, WFIKKN2, QSOX1, AGMAT, PAX6
